# proteasome core complex

Organism: Danio rerio
Source: Gene Ontology annotations
Aspect: cellular component
Evidence codes: IBA biological aspect of ancestor; IEA electronic annotation

A multisubunit barrel shaped endoprotease complex, which is the core of the proteasome complex.

Genes annotated directly (1):
- psmb1 (proteasome 20S subunit beta 1): part of, IEA; IBA

Genes annotated directly: part of, IEA (5):
psmb10, psmb11a, psmb13a, psmb7, psmb9a

Identifier: GO:0005839
Synonyms: macropain
Parent terms: is a intracellular protein-containing complex; is a catalytic complex; part of proteasome complex
Child terms with annotated genes: proteasome core complex, beta-subunit complex (3)
